MP:0002267 abnormal bronchiole morphology
Mus musculus, Enrichr library MGI Mammalian Phenotype 2017

Set type: genes associated with a phenotype

Genes (9):
- Fbn1 (fibrillin 1)
- Fstl1 (follistatin-like 1)
- Gata1 (GATA binding protein 1)
- Hoxa5 (homeobox A5)
- Mir155 (microRNA 155)
- Mmp14 (matrix metallopeptidase 14 (membrane-inserted))
- Robo1 (roundabout guidance receptor 1)
- Timp3 (tissue inhibitor of metalloproteinase 3)
- Tk1 (thymidine kinase 1)
